Organism: Homo sapiens
Source: GenCC gene-disease validity submissions

Genes (1):
- CACNA1C (calcium voltage-gated channel subunit alpha1 C): supportive (autosomal dominant, Orphanet) PMID:34079780

Disease: Timothy syndrome, atypical type
Identifier: MONDO:0021172
